GO term: endothelial cell activation involved in immune response
Species: Homo sapiens
Database: Gene Ontology annotations
Description: A change in the morphology or behavior of an endothelial cell resulting from exposure to an activating factor such as a cellular or soluble ligand, leading to the initiation or perpetuation of an immune response.
Identifier: GO:0002264
Parent terms: is a cell activation involved in immune response; is a endothelial cell activation
Aspect: biological process
Evidence codes: IBA biological aspect of ancestor; IDA direct assay

Genes annotated directly (1):
- TCIM (transcriptional and immune response regulator): involved in, IDA PMID:19684084; IBA
